Organism: Homo sapiens
Source: KEA3, STRING library
Content: functional partners from STRING

Associated proteins (1546):
A1BG-AS1, AARS1, AARS2, ABCA12, ABCC8, ABCG4, ABR, ABTB1, ACAD9, ACTL6B, ACTN2, ADAM11, ADAM33, ADAMTSL5, ADCY5, ADCYAP1R1, ADORA1, AFG2A, AFG2B, AIFM3, AMN1, ANAPC1, ANAPC11, ANAPC4, ANK1,
ANK2, ANK3, ANKAR, ANKDD1A, ANKDD1B, ANKEF1, ANKFY1, ANKHD1, ANKLE1, ANKMY2, ANKRA2, ANKRD1, ANKRD10, ANKRD16, ANKRD17, ANKRD18A, ANKRD18B, ANKRD2, ANKRD20A1, ANKRD20A2P, ANKRD20A3P, ANKRD20A4P, ANKRD22, ANKRD23, ANKRD24,
ANKRD26, ANKRD27, ANKRD28, ANKRD29, ANKRD30A, ANKRD30B, ANKRD30BL, ANKRD35, ANKRD36, ANKRD36B, ANKRD36C, ANKRD37, ANKRD39, ANKRD42, ANKRD44, ANKRD46, ANKRD49, ANKRD50, ANKRD52, ANKRD53, ANKRD54, ANKRD55, ANKRD6, ANKRD60, ANKRD61,
ANKRD62, ANKRD63, ANKRD65, ANKRD66, ANKRD7, ANKRD9, ANKS1A, ANKS1B, ANKS3, ANKS4B, ANKS6, APC2, APLP1, APPBP2, AQP4, ARF1, ARF3, ARF4, ARF5, ARF6, ARHGAP12, ARHGAP15, ARHGAP27, ARHGAP32, ARHGAP9,
ARHGEF25, ARHGEF3, ARL1, ARL10, ARL11, ARL13B, ARL14, ARL15, ARL16, ARL17A, ARL17B, ARL3, ARL4A, ARL4C, ARL4D, ARL5A, ARL5B, ARL5C, ARL6, ARL8A, ARL8B, ARL9, ARMC10, ARPP19, ASB1,
ASB10, ASB11, ASB12, ASB13, ASB14, ASB15, ASB16, ASB18, ASB2, ASB3, ASB4, ASB5, ASB6, ASB7, ASB8, ASB9, ASF1A, ASF1B, ASIC2, ASPM, ASPNAT, ASTN1, ASZ1, ATAD1, ATAD2B,
ATG4A, ATM, ATP1A2, ATP1A3, ATP1B2, ATP2B2, ATP2B3, ATP4A, ATP5F1D, ATP6V1G2, ATP8A2, ATP8B3, AURKA, AURKB, AURKC, BARD1, BARHL1, BARHL2, BBOF1, BBS4, BCAN, BCAP31, BCL3, BCR, BHLHE23,
BICD1, BICD2, BIRC6, BIVM-ERCC5, BLM, BORA, BPTF, BRCA1, BRINP2, BRSK1, BRSK2, BRWD1, BRWD3, BSN, BTRC, BUB1, BUB1B, BUB1B-PAK6, BUB3, C19orf25, C1QL2, CA10, CA11, CA8, CABP1,
CABP5, CACNA1B, CACNA1I, CACNG3, CACNG7, CACUL1, CADM2, CADM3, CALB2, CALM1, CALN1, CALY, CAMK1G, CAMK2A, CAMK2B, CAMK2N2, CAMKV, CARTPT, CASKIN1, CASKIN2, CBARP, CBLN1, CBLN3, CBLN4, CCDC144A,
CCDC22, CCDC51, CCK, CCNA1, CCNA2, CCNB1, CCNB2, CCNB3, CCND1, CCND2, CCND3, CCNE1, CCNE2, CCNF, CCNG1, CCNG2, CCNI, CCNI2, CCNJL, CCNO, CCNP, CCP110, CDC14A, CDC14B, CDC16,
CDC20, CDC20B, CDC23, CDC25A, CDC25B, CDC25C, CDC27, CDC34, CDC37, CDC37L1, CDC42, CDC45, CDC5L, CDC6, CDC7, CDCA3, CDH22, CDK1, CDK14, CDK15, CDK16, CDK17, CDK18, CDK2, CDK3,
CDK4, CDK5, CDK5R2, CDK5RAP2, CDK6, CDKN2A, CDKN2B, CDKN2C, CDKN2D, CDKN3, CELF3, CELF5, CEND1, CENPE, CENPU, CEP135, CEP152, CEP295, CEP295NL, CEP97, CERS1, CETN1, CETN2, CETN3, CFAP44,
CFC1, CHAD, CHADL, CHAF1A, CHAF1B, CHD5, CHEK1, CHEK2, CHFR, CHN1, CHRM1, CHRNA1, CHRNA10, CHRNA2, CHRNA3, CHRNA4, CHRNA5, CHRNA6, CHRNA9, CHRNB1, CHRNB2, CHRNB3, CHRNB4, CHRND, CHRNE,
CHRNG, CHST1, CIRBP, CIT, CKAP5, CKS1B, CKS2, CLASP1, CLASP2, CLEC2L, CLIC6, CLIP1, CLIP3, CLIP4, CLK1, CLK2, CLK3, CLK4, CLSPN, CLVS2, CNTFR, CNTLN, CNTN2, CNTNAP4, CNTRL,
COL11A2, COL20A1, COL22A1, COL28A1, COL6A6, COP1, CPAP, CPLANE2, CPLX1, CPLX2, CPLX3, CPNE6, CPNE9, CPZ, CRACR2A, CRB2, CRHR1, CSDC2, CSPG5, CTR9, CTTNBP2, CTXN3, CUL1, CUL3, DAO,
DARS2, DAZAP1, DBF4, DBF4B, DCLK1, DCLK2, DCTN1, DDN, DDX39A, DDX39B, DDX6, DIRAS1, DIRAS2, DIRAS3, DLGAP1, DLGAP2, DLGAP3, DMC1, DMWD, DNAAF1, DNAAF11, DNAAF4, DNAI4, DNAJC21, DNAJC27,
DNAJC6, DNAL1, DNER, DNM1, DNM3, DOCK3, DRC11, DRC11L, DRC3, DRC4, DSCC1, DUSP1, DUSP10, DUSP12, DUSP13B, DUSP14, DUSP15, DUSP16, DUSP18, DUSP19, DUSP2, DUSP21, DUSP22, DUSP23, DUSP26,
DUSP28, DUSP29, DUSP3, DUSP4, DUSP5, DUSP6, DUSP7, DUSP8, DUSP9, DUT, DYRK1A, DYRK1B, DYRK2, DYRK3, DYRK4, E2F4, E2F5, EBF4, ECT2, ECT2L, EEF1A2, EHMT1, EHMT2, EIF3F, EIF4E1B,
ELAVL3, EME1, EML1, EML2, EML3, EML4, EML5, EML6, ENHO, EPB41L4B, EPHA5, EPHA8, EPHB1, EPM2A, ERAS, ERCC4, ERCC5, ERCC6L, ESPL1, ESPN, ESPNL, EXO1, EXTL1, F12, FAIM2,
FAM131B, FAM131C, FAM163B, FAM174C, FAM43B, FAN1, FANCM, FANK1, FBLL1, FBXL12, FBXL13, FBXL14, FBXL15, FBXL16, FBXL17, FBXL19, FBXL22, FBXL3, FBXL4, FBXL6, FBXL7, FBXL9P, FBXO39, FBXO43, FBXO5,
FBXW11, FCHO1, FCHO2, FEM1A, FEM1B, FEM1C, FEN1, FGF17, FGF3, FIGN, FIGNL1, FKBPL, FLRT1, FMN2, FMNL1, FMNL2, FOXG1, FOXM1, FOXP1, FOXP2, FOXP3, FOXP4, FRAT1, FRMPD4, FXYD1,
FZR1, GABBR1, GABBR2, GABPB1, GABPB2, GABRA1, GABRA6, GABRB2, GABRD, GABRG1, GABRG2, GABRR1, GAD2, GAK, GAMT, GAPVD1, GAS7, GCNA, GDF1, GEM, GEN1, GFAP, GFRA3, GINS2, GNAO1,
GNB1L, GNG13, GNG3, GORASP1, GORASP2, GPN2, GPR158, GPR6, GPR62, GPR85, GRIA2, GRID2IP, GRIN1, GRIN2C, GRM1, GRM4, GRM5, GRTP1, GTSE1, H2AZ1, H2AZ2, H3-7, HABP2, HACE1, HAPLN2,
HAPLN4, HAS1, HAS2, HAS3, HCN2, HEPN1, HGFAC, HHATL, HIPK1, HIPK2, HIPK3, HIPK4, HMCN2, HMX3, HOOK2, HPCA, HPCAL4, HRAS, HRH3, HS3ST4, HSP90AA1, HSP90AB1, HSP90B1, HSPA12A, HTR1A,
HTR1E, HTR3A, HTR3B, HTR3C, HTR3D, HTR3E, HTR5A, IFIT1, IFIT1B, IFIT2, IFIT3, IFIT5, IFT122, IFT80, IFT88, IGFN1, IGHV3-11, IGSF21, ILK, ILKAP, IMMT, INCENP, INTU, INVS, IQGAP1,
IQGAP2, IQGAP3, IQSEC3, JAG2, JPH3, JPH4, KANK1, KANK2, KANK3, KANK4, KCNA1, KCNA2, KCNAB3, KCNC1, KCND2, KCNF1, KCNH1, KCNH3, KCNIP1, KCNIP2, KCNJ10, KCNJ4, KCNJ9, KCNK4, KCNK9,
KCNQ2, KCNT1, KCTD8, KDM2A, KDM2B, KDM6A, KDM6B, KIDINS220, KIF11, KIF12, KIF13A, KIF13B, KIF14, KIF15, KIF16B, KIF17, KIF18A, KIF18B, KIF19, KIF1A, KIF1B, KIF1C, KIF20A, KIF20B, KIF21A,
KIF21B, KIF22, KIF23, KIF24, KIF25, KIF26A, KIF26B, KIF27, KIF2A, KIF2B, KIF2C, KIF3A, KIF3B, KIF3C, KIF4A, KIF4B, KIF5A, KIF5B, KIF5C, KIF6, KIF7, KIF9, KIFC1, KIFC2, KIFC3,
KLC1, KLC2, KLC3, KLC4, KLHL22, KNDC1, KPNA1, KPNA2, KPNA3, KPNA4, KPNA5, KPNA6, KPNA7, KRAS, KRT222, KRT31, KSR1, KSR2, LATS2, LCNL1, LGI3, LGI4, LHFPL4, LIG1, LIG4,
LIMD1, LIN54, LIN9, LINGO1, LINGO4, LMAN1L, LMTK3, LONRF2, LONRF3, LRCH2, LRFN1, LRFN2, LRFN5, LRGUK, LRIG1, LRIG2, LRIG3, LRIT2, LRRC10B, LRRC20, LRRC23, LRRC24, LRRC3B, LRRC4, LRRC43,
LRRC45, LRRC46, LRRC49, LRRC4B, LRRC4C, LRRC53, LRRC55, LRRC56, LRRC61, LRRC7, LRRC9, LRRCC1, LRRIQ1, LRRIQ3, LRRK1, LRRK2, LRRTM1, LRRTM2, LRRTM3, LRTM2, LSM14A, LSM14B, LY6H, LYNX1, MAD2L1,
MAEL, MAG, MAGEE2, MAP10, MAP3K1, MAP3K14, MAP3K19, MAP3K2, MAP3K3, MAPK8IP1, MAPK8IP2, MAPRE3, MAST1, MAST2, MAST3, MAST4, MASTL, MBD3, MBD5, MCM10, MCM2, MCM3, MCM4, MCM5, MCM6,
MCM7, MCM8, MCM9, MCMDC2, MEX3D, MFSD8, MIB1, MIB2, MIDEAS, MIDN, MMD2, MOB1A, MOB1B, MOB2, MOB3A, MOB3B, MOB3C, MORN1, MPHOSPH8, MPPED1, MRAS, MSH2, MSH6, MT3, MTPN,
MUS81, MYH1, MYH10, MYH11, MYH13, MYH14, MYH15, MYH2, MYH3, MYH4, MYH6, MYH7, MYH7B, MYH8, MYH9, MYO16, MYO18A, MYO18B, MYO9A, MYO9B, MYT1, MYT1L, NACAD, NAP1L2, NAP1L3,
NAPEPLD, NASP, NBR1, NCAN, NCAPD2, NCAPD3, NCAPG, NCAPG2, NCAPH, NCAPH2, NCOA5, NDC80, NDRG4, NDUFA13, NDUFS7, NEFM, NEK6, NEK7, NEK9, NELFCD, NELL1, NELL2, NEUROD6, NFASC, NFKB1,
NFKB2, NFKBIA, NFKBIB, NFKBID, NFKBIE, NFKBIZ, NGB, NGEF, NIPBL, NKAIN2, NKPD1, NKX6-2, NNAT, NOTCH1, NPHP3, NPY, NRARP, NRAS, NRXN2, NSD1, NSD2, NSD3, NSF, NTSR2, NUDT12,
NUF2, NUMB, NUMBL, NUP153, NUP35, NUP62, NUP62CL, NUP98, NVL, NWD1, NWD2, NXF1, NXF2, NXF2B, NXF3, NXF5, NXPH1, NXPH3, NYAP1, ODAD4, OGT, OLFM1, OLFM3, OMG, ONECUT3,
OPALIN, OPCML, ORC1, ORC2, ORC3, ORC4, ORC5, ORC6, OTUD7A, PABPC1L2B, PACSIN1, PAK1, PAK2, PAK3, PAK4, PAK5, PAQR6, PBRM1, PCDH8, PCNA, PCP2, PCSK4, PDE10A, PDE11A, PDE2A,
PDE4A, PDE4B, PDE4C, PDE4D, PDE4DIP, PDE5A, PDE6A, PDE6B, PDE6C, PDE7A, PDE7B, PDE9A, PDIA2, PDS5A, PDS5B, PDZD4, PEX1, PEX6, PHIP, PHOSPHO2, PHYHIP, PIANP, PIDD1, PIRT, PKMYT1,
PLCB3, PLEKHO1, PLK1, PLK2, PLK3, PLK4, PLP1, PLXNB3, PMP2, PNCK, PNMA6A, PNMA8B, POC1A, POC1B, POLA1, POLA2, POLD1, POLE, POLE2, PP2D1, PPEF1, PPEF2, PPFIA3, PPM1A, PPM1D,
PPM1E, PPM1F, PPM1K, PPM1L, PPM1M, PPP1CA, PPP1CB, PPP1CC, PPP1R12A, PPP1R12B, PPP1R12C, PPP1R16A, PPP1R16B, PPP1R27, PPP1R7, PPP2CA, PPP2CB, PPP2R2A, PPP2R2B, PPP2R2C, PPP2R2D, PPP3CA, PPP3CB, PPP3CC, PPP4C,
PPP5C, PPP5D1P, PPP6C, PQBP1, PRC1, PRIM1, PRKACG, PRKCG, PRMT5, PRP4K, PRR18, PRR35, PRRT1, PRRT2, PRSS21, PSD, PSD2, PSMD10, PSTPIP1, PSTPIP2, PTEN, PTPA, PTPDC1, PTPN5, PTPRT,
PTPRU, PTTG1, PTTG2, PVALB, PYURF, RAB10, RAB11A, RAB11B, RAB12, RAB13, RAB14, RAB15, RAB25, RAB28, RAB2A, RAB2B, RAB39A, RAB39B, RAB3A, RAB40A, RAB40AL, RAB40B, RAB40C, RAB42, RAB44,
RAB4A, RAB4B, RAB8A, RAB8B, RABGAP1, RABGAP1L, RABGEF1, RABL2A, RABL2B, RAC1, RAC2, RAC3, RACGAP1, RAD1, RAD21, RAD21L1, RAD50, RAD51, RAD51B, RAD51C, RAD51D, RAD52, RAD54B, RAD54L, RADIL,
RAI14, RALA, RALB, RAP1A, RAP1B, RAP2A, RAP2B, RAP2C, RASD1, RASD2, RASEF, RASGEF1C, RASGRF1, RASL10A, RASL10B, RASL11A, RASL11B, RASL12, RB1, RBFOX1, RBFOX3, RBL1, RBL2, RBM5, RBM6,
REC8, RECQL, RECQL4, RECQL5, REEP6, REM1, REM2, RERG, RERGL, REV3L, REXO1, RFXANK, RGS11, RGS7, RGS7BP, RGS8, RHBDL3, RHEB, RHEBL1, RHOA, RHOB, RHOBTB1, RHOBTB2, RHOBTB3, RHOC,
RHOD, RHOF, RHOG, RHOH, RHOJ, RHOQ, RHOT1, RHOT2, RHOU, RHOV, RIMS1, RIMS3, RIMS4, RIN1, RIOK2, RIPK4, RIT1, RIT2, RNASEL, RND1, RND2, RND3, RNF112, RNF8, RPAP3,
RPH3A, RPRML, RPS15, RPS27A, RPS6KA1, RPS6KA3, RPTOR, RRAD, RRAS, RRAS2, RRM1, RRM2, RRM2B, RTN4R, RTN4RL1, RTN4RL2, RXFP1, SASS6, SBNO2, SCCPDH, SCGN, SCN2A, SCN4B, SCRT1, SCYL1,
SCYL3, SEBOX, SEH1L, SENP1, SENP2, SENP3, SENP5, SENP6, SENP7, SEPTIN1, SEPTIN10, SEPTIN11, SEPTIN12, SEPTIN14, SEPTIN2, SEPTIN3, SEPTIN4, SEPTIN5, SEPTIN6, SEPTIN7, SEPTIN8, SEPTIN9, SETMAR, SFI1, SGIP1,
SGSM1, SGSM2, SGSM3, SGTA, SGTB, SH3GL2, SHANK1, SHANK2, SHISA6, SHISA7, SHISA8, SIRT1, SIRT5, SKP1, SKP2, SLBP, SLC12A5, SLC17A7, SLC22A17, SLC25A18, SLC2A10, SLC2A12, SLC2A13, SLC2A6, SLC2A8,
SLC32A1, SLC39A12, SLC6A1, SLC6A17, SLC6A7, SLC8A2, SLF1, SLIT1, SLK, SLMAP, SLX1A, SLX1B, SMC1A, SMC1B, SMC2, SMC3, SMC4, SMC5, SMC6, SMIM43, SNAP25, SNAP91, SNAPC4, SNCAIP, SNCB,
SNED1, SOHLH1, SOWAHA, SOX21, SOX8, SPAG1, SPAG4, SPAG6, SPAST, SPHKAP, SPO11, SPPL2C, SPTBN4, SQSTM1, SRGAP2B, SRRM3, SSH1, SSH2, SSH3, ST8SIA3, STAG1, STAG2, STAG3, STARD9, STIP1,
STK10, STK38, STK38L, STMN1, STMN2, STMN3, STMN4, STX1B, STYX, STYXL1, STYXL2, SUGT1, SULT4A1, SUMO1, SUN1, SUN2, SUN3, SUN5, SUV39H1, SUV39H2, SYN1, SYN2, SYNDIG1, SYNDIG1L, SYNGR3,
SYNPR, SYP, SYT1, SYT3, SYT4, TAB1, TAF1, TAF1L, TAF5, TAF5L, TAGLN3, TANC1, TANC2, TBC1D10A, TBC1D10B, TBC1D10C, TBC1D12, TBC1D13, TBC1D14, TBC1D15, TBC1D16, TBC1D17, TBC1D2, TBC1D21, TBC1D25,
TBC1D26, TBC1D28, TBC1D29P, TBC1D2B, TBC1D3, TBC1D30, TBC1D3B, TBC1D3D, TBC1D3F, TBC1D3G, TBC1D3H, TBC1D3K, TBC1D3L, TBC1D5, TBC1D8, TBC1D8B, TBC1D9, TBC1D9B, TBCCD1, TBL1X, TBL1XR1, TBL2, TCEAL6, TCF20, TCP10L2,
TCP10L3, TCTA, TDRD6, TDRP, TEN1-CDK3, TEP1, TESMIN, TIMELESS, TIPIN, TK1, TKTL1, TMA7, TMEM132E, TMEM151A, TMEM151B, TMEM178A, TMEM179, TMEM235, TMEM240, TMEM250, TMEM278, TMEM59L, TMTC1, TMTC2, TMTC3,
TMTC4, TNKS, TNKS2, TNNC1, TNPO1, TNPO2, TNPO3, TNS1, TNS2, TNS3, TNS4, TOMM34, TONSL, TOP2A, TOP2B, TOPORS, TP53, TP53BP1, TPPP, TPST1, TPST2, TPT1, TPTE, TPTE2, TPX2,
TRAP1, TRERF1, TRIL, TRIM23, TRIM67, TRIP12, TRIP13, TRNP1, TRPA1, TRPM3, TSG101, TSSK4, TTBK1, TTC12, TTC16, TTC19, TTC24, TTC28, TTC31, TTC32, TTC33, TTC4, TTC8, TTC9B, TTK,
TUBA1A, TUBA1B, TUBA1C, TUBA3C, TUBA3D, TUBA3E, TUBA4A, TUBA8, TUBAL3, TUBB, TUBB1, TUBB2A, TUBB2B, TUBB4A, TUBB4B, TUBB6, TUBB8, TUBB8B, TUBD1, TUBE1, TUBG1, TUBG2, TUBGCP2, TUBGCP3, TUBGCP6,
UACA, UBE2A, UBE2B, UBE2C, UBE2D1, UBE2D2, UBE2D3, UBE2D4, UBE2E1, UBE2E2, UBE2E3, UBE2G1, UBE2I, UBE2J1, UBE2K, UBE2L3, UBE2L6, UBE2N, UBE2O, UBE2QL1, UBE2R2, UBE2S, UBE2T, UBE2U, UBE2W,
UBE2Z, UEVLD, UNC5A, UNC79, UNCX, UQCR11, USH1G, USP6, USP6NL, VCP, VGF, VSNL1, VSTM2B, VSTM2L, VWA1, VWA5B2, VWCE, WDFY1, WDFY2, WDHD1, WDR17, WDR18, WDR20, WDR33, WDR37,
WDR38, WDR59, WDR64, WDR77, WDR90, WEE1, WEE2, WIF1, WRN, WSCD2, XKR7, XRCC3, ZACN, ZCCHC12, ZDHHC22, ZFC3H1, ZIC4, ZNF541, ZNF644, ZNF852, ZWILCH

Kinase: PLK5 (polo like kinase 5 (inactive))
